GO term: eukaryotic translation initiation factor 2alpha kinase activity
Species: Gallus gallus
Database: Gene Ontology annotations
Description: Catalysis of the reaction: ATP + [eukaryotic translation initiation factor 2 alpha subunit] = ADP + [eukaryotic translation initiation factor 2 alpha subunit] phosphate.
Identifier: GO:0004694
Parent terms: is a protein serine/threonine kinase activity
Aspect: molecular function
Evidence codes: IBA biological aspect of ancestor; IEA electronic annotation

Genes annotated directly (4):
- EIF2AK1 (eukaryotic translation initiation factor 2 alpha kinase 1): enables, IBA; IEA
- EIF2AK2 (eukaryotic translation initiation factor 2 alpha kinase 2): enables, IBA; IEA
- EIF2AK3 (eukaryotic translation initiation factor 2 alpha kinase 3): enables, IBA; IEA
- EIF2AK4 (eukaryotic translation initiation factor 2 alpha kinase 4): enables, IEA; IBA
